Stromal Sarcoma
Homo sapiens, Harmonizome dataset DisGeNET Gene-Disease Associations

Link: https://www.disgenet.org/browser/0/1/0/C1370723
Set type: disease
Association: gene-disease associations curated from genetic association studies
Measurement: genetic association by data aggregation from genome-wide association and other genetic association studies

Genes (7):
- HMBS (hydroxymethylbilane synthase)
- HPRT1 (hypoxanthine phosphoribosyltransferase 1)
- JAZF1 (JAZF zinc finger 1)
- TBP (TATA-box binding protein)
- TP53 (tumor protein p53)
- UBC (ubiquitin C)
- YWHAE (tyrosine 3-monooxygenase/tryptophan 5-monooxygenase activation protein epsilon)
